Organism: Homo sapiens
Source: Probes & Drugs

Targets (4):
- MTOR (mechanistic target of rapamycin kinase): inhibitor; biochemical pActivity 5.25
- PIK3CD (phosphatidylinositol-4,5-bisphosphate 3-kinase catalytic subunit delta): inhibitor; biochemical pActivity 6.07
- PIK3CG (phosphatidylinositol-4,5-bisphosphate 3-kinase catalytic subunit gamma): inhibitor; biochemical pActivity 6.06
- STK16 (serine/threonine kinase 16): inhibitor; biochemical pActivity 6.53; cellular pActivity 5.92

Compound: STK16-IN-1
